Organism: Candida albicans SC5314
Source: Gene Ontology annotations
Aspect: cellular component
Evidence codes: IBA biological aspect of ancestor; IDA direct assay; IEA electronic annotation; IGI genetic interaction

Genes annotated directly (9):
- SUR7 (Sur7p): is active in, IBA
- RTA2 (phospholipid-translocating ATPase): located in, IDA PMID:22662216
- QDR2 (Qdr2p): located in, IDA PMID:24621232
- CAALFM_C200870WA (uncharacterized protein): located in, IEA
- PHR1 (Phr1p): located in, IDA PMID:21601645
- CDR1 (ATP-binding cassette multidrug transporter): located in, IGI with CGD:CAL0005541, CGD:CAL0004527 PMID:16246085
- QDR1 (multidrug transporter): located in, IDA PMID:24621232
- FMP45 (Fmp45p): is active in, IBA
- PMA1 (H(+)-exporting P2-type ATPase): located in, IDA PMID:15189988

Further genes annotated to more specific terms (3):
CWR1, MYO5, SSO2

GO term: membrane raft
Any of the small (10-200 nm), heterogeneous, highly dynamic, sterol- and sphingolipid-enriched membrane domains that compartmentalize cellular processes. Small rafts can sometimes be stabilized to form larger platforms through protein-protein and protein-lipid interactions.
Identifier: GO:0045121
Synonyms: lipid raft
Parent terms: is a membrane microdomain
Child terms with annotated genes: plasma membrane raft (5)
